# H3K4me1 brown adipose tissue mm9

Organism: Mus musculus
Source: Enrichr library ENCODE Histone Modifications 2015
Set type: genes marked by a histone modification in a cell type, from ChIP-seq
Resource: http://genome.ucsc.edu/ENCODE/downloads.html

Genes (2000):
Nt5c2, Spint2, Slc7a7, 4930552P12Rik, Rab15, Col4a3, Csrnp3, Prickle3, Clec10a, Btnl1, Osbpl3, Fam229a, 2310015D24Rik, Tfpi2, Hspb2, Fam180a, C1qtnf2, Ptprs, Ccdc57, Il20rb, Tes, Ghsr, Zfp770, Dnah11, Mirlet7e,
Tmem74b, Mia, Pde4b, Mpv17l, AIM1, Hydin, Loxl2, Mn1, Gm525, Dgki, Tbrg3, Lamb2, Bsn, Crtac1, Serpinh1, Rfx8, Htra4, Ddx25, Lpar1, Lpcat2, Bcl9l, A630076J17Rik, D5Ertd605e, Acy3, Slco4c1,
Tnfrsf9, Lhx1os, Ca10, BC024139, Islr, Mdk, Gm11346, Rsad2, Dock6, Skap1, Tbxa2r, Il18bp, Gpd2, Prkcb, Mir210, Trpv4, Grid1, Il27ra, G630025P09Rik, Cybrd1, Adam11, Ovol2, Steap2, Scml2, Ntng2,
Hsh2d, Trappc6b, Nup62cl, Bin2, Casq1, Nipal2, Matn3, B4galt1, Gcnt4, Akain1, Erich2, Pak6, Cldn19, Cfb, Cers1, D430041D05Rik, Scnn1b, Phlda2, Ccdc121rt3, Esrp2, Rims1, St7, Ppp1r3g, Jund, D630041G03Rik,
Stxbp5l, Rps6kl1, B3gnt8, Trpm2, Fosl1, Mir3095, Ms4a4d, Btbd2, Paqr5, Akr1b7, Arg2, Ntm, Mir365-1, Tnfsf18, Tssk6, Carns1, Pitx1, Stag3, Nyx, Mgst2, Grip1, Perp, Tmem220, Mir1949, Rnf39,
Lmo1, Ubxn11, Nxnl2, Samd10, Adgrv1, Olfml2a, Zdhhc23, Rrp1b, Crym, C2cd4c, Neil1, Dync1i1, Wif1, Zfp459, Foxb2, Ripor2, Cend1, Oxtr, Zfp593, Cckbr, Tpbg, Tspyl5, Pink1, Myrip, Tifa,
Srpk3, Rgs14, Snora61, Tnnc2, Gcn1, Col4a4, Bivm, Il1rl2, Rtl4, Mcidas, Hsd11b2, Notch4, Nr3c1, Bloc1s4, A330076C08Rik, Plet1, Cbln1, Itih4, Mir3089, Gpr176, Slc7a5, Art5, Lhx1, Tmem219, D430019H16Rik,
Fgd5, Ephx1, Tmem198, Shisal2a, Cxcl14, Tvp23a, Slc35f3, Irf5, Adar, Anks4b, 1600002D24Rik, Tbc1d30, Fahd2a, Cth, Dennd4b, Mir688, Hoxb3, Susd1, Scml4, Itga4, Dnm3os, Mgll, 4930413E15Rik, Robo1, Bpifb5,
Rgs11, Afap1l2, Med31, Cdc14b, Hdc, Wdr54, Rapsn, Zfp286, Tnfaip8l3, Gja4, Elapor1, Il17rb, AI463170, Sdc1, BC048644, Aif1l, Tuba8, Vps37b, Mrps21, Evx1, Neu2, Rnf208, Ncald, Cbln3, F2rl1,
Prelid3a, Cln3, Slc1a2, Ccdc180, Sema4a, Ulk4, Plet1os, Foxred2, Gm12409, Ndp, Mnmip1, Tubg2, Gm16523, Htr6, Sez6, Eps8l2, Palm3, Lypd6, Cabp7, Ngef, 1500009L16Rik, Lhx6, Cldn3, Acsl6, Gm16894,
Plscr2, Creb3l3, 8430437L04Rik, Dnajc6, Pimreg, Mb, 3110009F21Rik, Snora3, Dnph1, Fbxo41, Dnah1, Alox15, Pdxk-ps, Alkal1, Slc2a3, Epha3, Ankmy1, Snord45b, Slc19a3, Ccdc158, Foxn4, Tll1, Sez6l2, Ly6g6e, Hpca,
Gng2, Hcfc2, 4933439C10Rik, Ces2e, Slc9a3, Nexn, Dbhos, Zmym2, Dio3, Vgf, Nt5c1a, Ltbp4, Cacng5, Klhl33, Plekhd1os, Pitx2, Gpr156, Lrp2, Adgrg3, Armc3, Elmo3, Crabp1, Meiob, C530044C16Rik, Mir30d,
Cd40, Adck5, Bhlhe22, 4930539C22Rik, Lrrtm2, Bcl2l10, Prf1, Slc35e4, AI606473, Zfp804b, Spats1, Vax1, Naif1, Stac2, Elfn1, Otop3, Dmc1, Foxo6, Rps15a-ps4, Nav3, Armc2, BC068157, Pgm5, Sgk2, Dtx1,
Gtpbp8, Mfsd2b, Chrnb4, Gpr35, Cartpt, Ankrd34a, Sox21, Ap1s3, Rnf227, E130215H24Rik, Msantd4, Gdap1, H1f6, Mir26b, Skor1, Hoxc4, Astl, Tmem163, 1700010I14Rik, 2310069G16Rik, Aldh1b1, Cfap43, Amer2, Atp4b, Ell3,
Cldn11, Tnfsf13, Scgb3a1, Zbp1, Fut9, Hmga2, Tmem108, Hpcal4, Tbx20, Dll4, Mdfic, Gm3716, Acp5, Epcam, Camk2b, Bcl7b, Kcp, Dusp28, Glrp1, Prrt2, Pld6, Cadps, Acta1, Gm5460, Ca11,
Mdga2, Pcdh9, Cyp7b1, Cpm, Efhb, Eomes, Efna1, Fndc4, Ca14, Atp5me, Mir9-1, Smim1, Dnah7a, Anks1b, Rhbdl1, Mir34b, Dkkl1, 4933407L21Rik, Dlk2, Glmn, Inmt, 1600014C10Rik, Zbtb38, 4933407G14Rik, Phyhip,
Mir455, 4933401D09Rik, Xpnpep2, Snord37, Gpr15lg, 4930594C11Rik, Atp5pb, Stkld1, Tmem121b, Zc3h12b, Mir96, 0610005C13Rik, Rassf6, Rcn3, Chrna1, Batf2, Pou2af1, Calb1, Dnajc7, Tsc22d3, Il20ra, Isl1, Fam221b, 1700063O14Rik, Bicdl1,
Rtn4r, Trim9, Phkg1, Sox11, Pstpip1, Xkr5, Ifi27l2a, 4930452N14Rik, Dsg2, Efcab10, 4931408D14Rik, Sfrp4, Mical3, Fam131a, Cyp2b10, A330032B11Rik, Lhx2, Otulinl, Col16a1, Rps4l, Chd5, Lhfpl5, Zcchc18, 2610318N02Rik, B230217C12Rik,
Zfp583, Ifi30, Gm7538, Mir297-1, Sdk2, Gm5468, S1pr3, Armh1, Pthlh, Igf2bp2, Snora52, Cpne7, Psmg4, Ackr2, Susd4, Lrtm2, Gabrb3, Exoc3l, Foxi3, Mrpl36, Snord7, Gm17746, Nipal1, Fmn1, Stx2,
Fbln1, Chmp4c, Dlx4, Cyp4f18, Drd4, Pcsk1, Prlr, Atp8a2, Ablim3, Tmem26, Mir183, En2, Alkbh3os1, Fgf21, Dpysl4, 1700054A03Rik, Vwce, Btc, Foxl2, Prrg2, Tmem125, Lrrc24, Tacc2, Bmerb1, Mxd3,
Nlgn1, Syn2, Fbxo16, C2cd4b, Ttll7, Gli1, Slc22a3, Wdr93, H2-T13, Gpc3, Susd3, Mir9-3, 3425401B19Rik, Lipt1, Uts2r, Septin1, Mir150, Prcd, Pipox, Nalcn, Kif21b, Scarf2, Syngr2, BC096441, Efcab12,
Gm19557, Garin1b, Ccdc106, E2f8, Acox2, Mir686, Nedd9, 5730420D15Rik, Moxd1, Ndufa13, Sack1e, Gm20597, Adm2, Septin12, Barhl2, Rorc, 1700016H13Rik, Sh3gl2, Hapln4, Ptgr1, Ston2, Kctd4, Slc6a20a, Emilin1, Sfn,
Efnb2, Ap3b2, Tpm2, Megf6, Pkn3, Tnk1, 1700052I22Rik, Hpx, Nbea, AU019990, Kcne5, Slc9b2, Zfp641, Optc, Fads6, Spag17, Gng4, Capn12, Tcf15, Cd37, Ascl2, Eps8l1, Lrrc52, B3gnt7, 4732490B19Rik,
Wnt5b, Nradd, Rnf43, Adgrg1, St14, Nuak2, 1700045I19RIK, Cer1, Tacr3, Ccbe1, Cc2d1a, Rbm11, Rhbdl2, Arrdc5, Arsj, Mir3093, Nebl, Lrrn4cl, Htr5b, Spire2, D030028A08Rik, Lingo2, Gm973, Gm14812, Smim24,
Ildr2, Ubxn10, Enpp2, Gm5801, Crmp1, Drc11, St6galnac6, Ido1, Igsf9b, AI197445, Bmp8a, Ramp1, Cd38, Fgf11, Klhl32, 1110036E04Rik, Smim5, Fam167b, Ripor3, Lhx8, Actn2, Necab1, Nmu, Mir125a, 2900026A02Rik,
Cyb5r2, Cubn, 8430423G03Rik, Psd3, Uchl4, Wdr86, Ctxn2, Mir130a, Ctsa, Rbakdn, Aloxe3, Wnt11, Ildr1, Notch3, Cxcr4, Sbno2, BC089491, Nol4, Nfe2, Spag4, Cnih2, Phox2a, Col22a1, Ccdc17, Jaml,
Col25a1, Gata3un, 4833422C13Rik, Frzb, A630075F10Rik, Wnt9b, Rbp4, Lrrtm3, Bdnf, Sema3d, Fgd4, Trp63, Cd36, Lin7b, Ccnb2, Doc2a, Myrf, 1700067K01Rik, Sez6l, Aig1, Tgm5, Gm12830, Tmem95, Neil2, 4931406H21Rik, Plekhh2,
Aebp1, Rdx, Ccdc91, Plekhn1, Efcc1, Tlcd2, Eif5a2, Duox2, Mospd4, Rfx6, Mir3069, Vdr, Swap70, Ugt3a2, Snph, Nefh, Kif6, Dcdc2a, Fam131b, 1700039E22Rik, Trpm6, Gpr68, Dmrt1, Lmx1b, Zbtb37,
Tle2, Tcf23, Mir129-2, Kcnk1, Nostrin, Fbxo27, D930007P13Rik, Slc13a2, 1700003M07Rik, Adamtsl5, Fgfr2, Elovl4, 1700003E16Rik, Pik3ap1, 4930593A02Rik, Mmp23, Lcp1, Fam20a, Kif5c, Mir1962, Cthrc1, G6B, Ankrd60, Tex54, Gabrq,
4930509K18Rik, Lbp, Ehhadh, Nags, Pdgfc, Ric3, 4930488L21Rik, B3gnt9, Mir5121, Mir467f, Esr2, Pxdn, Tmc3, Klhl5, Trpc3, Tert, Ereg, Trank1, Mamdc2, Slc9a2, Slc37a1, Adgrf3, Kctd1, Liph, Sphkap, Tshr,
Rasgrp1, Aqp3, Hhipl1, Dbndd2, Deaf1, Tmem150c, Hrh3, Gltp, C8g, Flywch2, H1f9, Slc39a11, Gpr162, Bdkrb2, Pggt1b, Sctr, Mcf2l, Dynlt4, P4htm, 1700001L05Rik, Sgpp2, Plscr1, AA415398, Galnt3, Mir148a,
BC039771, Col2a1, Sgk1, Hook1, Tmem53, Syn1, Gsg1l, Abca7, Mir107, Igfals, Pcdhgc5, Cfap52, Cyp2e1, Bmp15, Epn3, Ppy, Phldb3, Igf2bp3, Fuca2, 4930567H12Rik, Vsig2, Scrn1, Usp44, 2310030G06Rik, Ddx43,
Snord100, Ascl5, Ampd2, Col7a1, Mir1895, Stk33, Zc3hav1l, Fut1, St8sia6, Gmfg, Ferd3l, Ebp, Mir1192, Sun3, Zdhhc18, Pitpnm3, S100a14, Ppil2, Sptbn1, C3, Adra2b, Vwa5b2, 2210417A02Rik, Klrb1-ps1, Slc24a3,
Osbp2, Tas2r126, 5330411J11Rik, Fbxl2, Mir340, Usp43, 1700066B17Rik, Wnt2, Vwf, Rassf4, Mir100, Ak7, Pglyrp1, Phyhipl, Bphl, Slc60a1, Cnksr1, Znrd2, 4930449E01Rik, Fam163a, Gimap7, Ppp1r16b, Gsdme, Eva1b, Sh2d3c,
Nepn, Apoc3, Plppr4, Synpr, Kbtbd13, 1700034J05Rik, Syt1, Fn1, Nkx1-2, Nipsnap3a, C1qtnf4, Slc17a7, LOC100504608, Slc6a13, 6820408C15Rik, Tbc1d10c, Ksr2, Afmid, Ap1s1, Fgf20, Hpse, Echdc2, Nipsnap1, E130008D07Rik, Mansc1,
Snord96a, Scarna13, Ldaf1, Foxd3, 1700001D01Rik, Retreg1, Fap, Gna15, Cfap206, Neurog2, 1700017J07Rik, Golm2, Zfp612, Ctsh, Prr29, Mapk15, BC021614, Gatm, Ly75, Gpx3, Tubb3, Tmem52, Morn4, B4galt2, Rtn1,
Myl9, Cyp2t4, Cacnb2, Cys1, Mmp16, Dpep1, Muc1, Tcam1, Grm6, Ifitm7, Tubb2b, Camkv, Dpt, Gm5087, Hic1, Myocd, Pnliprp1, Akap19, Ada, Sox1ot, Lockd, Gm10790, Cimip6, Ngb, Uhrf1,
Tmem25, Gimap4, Snord1b, Gm1720, Serinc4, Gas6, 4930444P10Rik, Srrm4, Nr2f1os, 4933431E20Rik, Cdk18, Mast1, Mir5114, Mtarc1, Dkk2, Slc36a1os, BC055402, Spata18, Csf2rb, Hoxb4, Gm5627, Rhof, Kcna7, Rdh5, Rspo3,
Trim71, Dtx3, Hoga1, Atxn7l2, Vgll2, Akap7, Apln, Snord99, Hapln3, Ccl2, Mir695, Slc44a5, Cr2, Lancl3, Dnmt3b, Gm5334, Map4k1, Ckmt1, Hfm1, Tcerg1l, Aktip, Pheta2, Rab44, Ccdc166, Wnk4,
Celf4, 2610307P16Rik, Neil3, 1700001K19Rik, 1700113H08Rik, Mir425, Ppl, Gm11201, Speg, Ccdc38, E130018N17Rik, Irag1, Furin, Dnajc27, Tex14, Stambpl1, Tjp3, Fbxl17, Mir24-1, Adamts20, Mir27b, Ccdc13, Esrp1, Pon1, Pgcka1,
Ackr5, Rpp25, Ccdc60, Wnt2b, Bend5, Ecrg4, Gpr3, Necab3, Iqch, Spint1, Zfp239, Unc79, Sncg, Hcrtr1, Stum, Myoc, Hgfac, Gm11529, Mical1, Shisa3, Mir124a-1, Defb42, Capn1, Nphp4, Slc35b3,
Fgf22, Il17rc, Nsg1, Angptl8, Tnfsf15, 2310039L15Rik, Chp2, Tmem121, 4930544D05Rik, Emp1, Ecm1, Lrrc23, Ltf, Mir219a-1, Snai3, Ccn4, Fgf15, Pitpnm1, Hectd2os, Sema4b, Nxph1, Adgrl3, Ankrd45, E030011O05Rik, Snora31,
Pinc, Vax2, C030034L19Rik, Gm5547, Tmem40, Spag8, Hand2, Zfp52, Fam237b, Ovol1, Sigirr, Bst1, Rab3b, Mtag2, Sfrp2, Spata32, E230029C05Rik, Irf6, Col5a3, Hoxd3, Ccdc160, Gm15471, Cd28, Bcdin3d, Lrrc46,
Pcbd1, Myh14, Hoxd1, Btnl2, Nt5dc2, Scn5a, Mir124a-3, Fxyd5, Fxyd6, Ccdc81, Gsta3, Adcy10, 4930425K10Rik, Slamf8, L3mbtl1, Hmgcs2, Nxpe2, Hgd, Ccr1, Fam110d, Serpinb6b, Gapvd1, Zkscan2, Slc25a34, Il4i1,
Rfx4, Septin3, Gbx2, Gpr135, Aspg, Gucy1b1, Cgref1, Atp8b5, Tal2, Ptgs1, Ddn, Cd82, Gm5577, Dlx6, Il1b, Vsx2, Rsph9, Lpar2, Asprv1, Ccdc163, Plaat5, Pbx4, Foxf2, Syt6, Tnfrsf18,
Slco2b1, Rnf144b, Kirrel3, Rnf207, Cd109, Uckl1, Disp2, Cpsf4l, Epb41l3, Baiap2l1, Chac1, Egfem1, Itgb2, Ccdc24, Galt, Slc24a4, Top6bl, Bhlha15, Aldoa, 1700125H03Rik, Tmem184a, Pou3f3, Kank4, Foxa3, Hebp2,
Slc9a7, Tbx21, Npw, 4930455B14Rik, Fkbp10, BB283400, Prg2, Rhov, 5330413P13Rik, Cfap20dc, Kcnc4, Aldh3b2, Tm6sf2, Celsr2, B4galt6, Rab19, Btn2a2, Tex26, Hoatz, Gpc5, Gmip, Mir3074-1, Pex5l, Ptch2, Mir1839,
Ces1f, Mal, Slc16a4, Acmsd, 4930512B01Rik, Lbx2, Dok3, Mir1981, Agbl2, Cfap53, Pla2g4e, Or10d3, Lonrf3, Alox12, Chdh, Corin, Lrat, Mir1941, Adamtsl1, Bcat2, Dmrta2, A930003O13Rik, Trim2, Nubpl, Edn1,
Herc3, Arsi, 4933432I03Rik, Nrsn1, Fa2h, Rtkn, Kazald1, Cfap144, Trmt9b, Mir3971, Kcnma1, Gm14137, Dlx1, Lrtm1, Agtrap, Fbxl19, Trhde, Gdf1, Procr, Dbt, Tnfsf12, D630039A03Rik, Aldh1a3, Slc6a12, Tfdp1,
Neurod1, Nxph4, Calml3, Cfap44, Cops9, Ccdc39, Chpf, Stc2, Slc26a7, Pla1a, Ppbp, Spaca9, Flnc, Cimap1b, Gm14169, Uckl1os, Cabp4, Gm20750, Heph, Ntng1, Enpep, Nfam1, Alpl, Spef1, Map3k20,
Hus1b, Efhd1, Lad1, Igsf10, Gng7, Lypd1, Carmn, Bub1b, Mcoln2, Slc6a3, Rcor2, Tmem132a, Mir138-2, Klhl34, Pacsin3, Boll, Il23a, Gm15850, Pigz, Rundc3a, Ninj2, Plekha6, AW046200, 1500012K07Rik, Gm5779,
Eno2, Mymk, Fndc3c1, Mak, Acot4, Rasal1, Gm6682, Hhat, Msx2, Spag1, Dmtn, Sdcbp2, Kcng2, Mst1r, Hnf1b, Nfatc2, Nif3l1, Rusc1, Robo3, Mfsd6l, Layn, Tmem145, Slc5a11, Megf11, Mid2,
B930025P03Rik, Kcnk3, Kcnq5, Or55b4, Adrb3, Mir199a-2, Tagln3, Magi2, Cfap263, Efemp1, Arhgap24, Liat1, Gm20556, Mrpl35, Calml4, Ebf2, Gm9767, Actn3, Cracdl, Kidins220, Hspb9, Cldnd2, Sowaha, Oas2, 6530411M01Rik,
Hoxd4, Bfsp1, Gm11762, Tlx3, Srebf1, Spata4, Fam184a, Jakmip1, Spef1l, Lrrc4, Slc6a17, Exoc3l4, Ceacam16, Lmtk3, Gm15713, Cygb, Pde1c, Plekhd1, Kdf1, Cela1, Nme3, Sidt1, Unc5d, Hmgcll1, Mtus2,
Hnrnpf, Calca, Hoxa3, Npdc1, Col14a1, Fry, Dydc1, Stpg2, Ankrd35, Chchd10, Tmeff2, Alcam, Gbp11, Tlcd3b, Gcat, Snord52, Klk8, Npy2r, Gm266, Tmem154, Mapk8ip2, Kif5a, Slc52a3, D030025P21Rik, Gjc2,
Cmbl, Scpep1os, Galnt16, Amer3, Tomm20l, Mir744, Ankef1, Rbm24, Crppa, Ctcflos, Nmb, Tceal5, Ankrd55, Gpr37, Alox5, 9330182O14Rik, Gabra2, Chrnb1, Zfp536, Nkain3, Kcnh4, Asb10, Tfcp2l1, Grin2d, Stpg1,
Chst2, Cntnap1, Serp2, Svep1, Cyb561, Ubl4b, Fibcd1, Nfatc4, Trim15, Cyp2s1, Gm8817, Chrm2, Gm15179, Slc35c1, Gm10640, Psd, Tpi1, Ccdc71, Gm9054, Tfr2, Kcnd3os, Tll2, Mphosph9, H1f5, Chrna3,
Hcn2, Has2, Rln1, Wnt10b, Sacs, Nkx3-2, Ascl4, Zfp114, Gipc2, Foxj1, Aatk, Cyth4, Akip1, Nlgn3, Hdgfl3, Prdm9, Mef2b, Col8a2, Ephx3, Hoxc6, Mroh5, Tti1, Gale, Vnn1, Spns1,
Snord12, Gpr75, Ripk3, Fzd3, Dusp9, Col10a1, Mchr1, Fbn2, Mir802, Hacd4, Pnma8b, Fmod, Tac4, Clu, Nlrp1b, Gm13031, BC021891, Pax6, Tmub1, Marveld3, H3c10, Mir202, 4930447N08Rik, Aldh3b1, Adgb,
Fam184b, Gm1653, Egr4, Mlxipl, Lgals3, Ripply2, Sft2d3, Tnfrsf13c, Slitrk5, Adora1, Gpr45, Lama3, Rgs7bp, Slc39a3, Ampd3, 9330111N05Rik, Gm9899, Slco5a1, Slfn4, Dync2h1, Snx25, Gm5148, Insrr, Spag6, Rbm46,
Nsd1, Kcnq2, Abcb1a, Tcea3, Dact2, Gper1, Hcn3, 2610035F20Rik, BC061194, Plcb4, Kifc2, Tle6, Zfp133-ps, Cerox1, B930092H01Rik, Rapgef4, Mir100hg, Kis2, Ccdc74a, Dnajb3, Mkx, BC055111, Marchf4, 4931419H13Rik, Mir326,
Lgi3, Pgbd5, G530011O06Rik, Rbm20, Armh4, Sct, Prom1, Kcnn2, Ocln, Cpeb4, Ugt1a7c, Arhgap8, Nfkbid, Prune2, Inava, St6gal2, Dhrs7c, Krt80, Fastkd1, Dleu7, Npas2, Ino80e, Kcns3, Acacb, Lef1,
Cxcl2, Pde7b, Masp2, Rad54l, Dgkh, H2ac4, 5430403N17Rik, Wdr17, Lhx3, Ppp1r1b, Foxq1, Cdh1, Col1a2, Ctf1, Nwd2, Smpd5, Dok5, Dhcr7, Lmod3, Btla, Sntg2, Snord33, Abcc9, H2bc7, 4933417D19Rik,
Ppp1r14a, Zfp106, Prr18, Pax9, Etnk2, Oasl2, Cdhr1, Nnat, Vwa3a, Ache, BC026585, Dhcr24, Itga11, Gdpd2, BC016579, Cdkl1, Gja3, 4930592I03Rik, Siglec1, Slc1a6, Ctps2, Angpt1, Sp9, Nipal4, Slc41a3,
2210409D07Rik, Tmt1b, Asphd1, Egr3, Sec16b, Lhfpl4, Aqp8, Tmem273, Cdc50b, Ltb, Gpr6, Ralgps2, Slc2a9, Adamts8, Fasl, D130043K22Rik, Tdrkh, Coro6, Fli1, Snord1c, Gm20743, Sgcg, Mnx1, Dipk1c, Sack1a,
Fbp2, Mfap2, 9330158H04Rik, Arhgef25, Megf10, Apbb1ip, Mir22, Creb3l4, Fmo2, BC030476, Timp3, Mir345, S100g, Macroh2a2, Dzip1, Pdpn, 1810013A23Rik, Nsun6, Vstm5, Eln, Mir375, Mxra7, Foxl2os, Lrg1, Fam234b,
Slc19a1, Cyp17a1, Cep170, Lrrc9, Srarp, Pabpc5, Fkbp11, Hepacam, Gpr62, Minar2, Cfap69, Icam5, Lepr, Actc1, Slc29a4, Zfp941, Zfp746, Bace2, Arhgef16, Vstm2a, Mmrn1, Adam3, Zfp783, Slc60a2-ps1, Chodl,
Rem1, Jakmip3, Kcnj3, Ssh3, Scg5, Cdh20, Matcap2, Isl2, Fam167a, Shisal2b, Tmem91, Dnaaf11, Baiap3, Sorbs3, Snord1a, Cpt1c, Amph, Tac1, Gm14207, Il2ra, Dennd2d, 2310043L19Rik, Nmbr, Tfpi, Gldc,
P2rx2, Vipr2, Slc17a9, Catsperd, Arhgdib, Cxcl3, Emb, Kcnj8, Rprml, Terc, 1700110K17Rik, Platr26, Clcn2, Hr, Rgs16, Shroom3, D130020L05Rik, Srd5a2, Kcng4, Tgfb2, Flrt2, Gdf15, Mcmdc2, Pgf, Ptgfr, Mtmr7,
Gstm2, Drc2, 2010003K11Rik, Nsg2, Slc27a1, Cfap91, P2rx1, Rcan2, Gm2061, Gjd4, Esyt3, Aqp1, Mrps2, Rnf125, Pi16, Oacyl, 4930593C16Rik, Acot12, Ccdc92b, Klk10, Abcb8, Shd, Lncbate10, Atp2a3, Hoxa11os,
Cd79b, Gpsm3, Rnase13, Mfge8, Mtx3, Galntl5, Ticam2, Hgf, H2ac10, Anxa8, Apoc2, Dkk3, Lao1, Mmp11, Foxd1, Zfp819, Ccr1l1, Mir1931, Arhgef5, Pomgnt2, Ankk1, Rspo4, Tmem198b, Gdap1l1, Ntrk1,
Coq10a, Msx3, Cidec, Srms, Bend4, Zbtb4, Vwa2, Slc43a1, Kcna3, Tmem89, Tbr1, Esm1, Sertad4b, Aldh1a2, Treh, Sh2d4a, 1700030A11Rik, Esx1, Pcgf6, Pclo, Grb7, Mllt10, Coro2a, Sox30, Cfd,
Ak8, Mir99b, Ablim1, Erich6, Sack1f, Emx1, Otc, Tdrd5, A930016O22Rik, Hhip, Pom121l2, Vmn1r1, Gm12238, Ca12, Mrgbp, Pf4, Chgb, Papln, Acot5, Slc13a5, Lsamp, Slc26a1, Klc4, Abcg4, Gna14,
4930556J02Rik, Arg1, Slc25a47, Gprin2, Fhl2, Arl14epl, Ms4a18, Stk32b, Zfp646, A730043L09Rik, Syt2, Mir497, Arhgap4, Hoxb9, Gpr34, Esr1, Siae, Dlgap2, Rmdn2, Prrx2, Rbp7, A730020M07Rik, Add2, Galnt6, Ptprcap,
Myadml2, Kcnn3, 4930417O22Rik, Cdh13, Syngr3, Hes2, Actrt3, S100b, Ppp1r36, Barhl1, Gabrd, Klhl23, Acads, Sntb1, Trim30d, Srpx2, Rassf9, Vipr1, Fgf9, Sdc4, Lum, Dnaaf2, Ifne, Mctp2, Mir3092,
Usp49, Hspb6, Tmem98, Tns3, Ankrd29, C1qtnf3, Cgn, Slc38a1, Nxnl1, 9530080O11Rik, Tpd52l1, E030003E18Rik, Palm, Fam107a, Nox4, Prdm5, Spock2, Gcgr, Ogdhl, Pidd1, Aox2, Them7, Mks1, Pcp4l1, Arfgef3,
Kcnn4, Gask1a, Tdrd6, 4930452A19Rik, Alk, Itgb6, Ccdc190, Fcna, Mir132, Chrna4, Hck, Gnas, 1700008O03Rik, Nrip3, 4921511C10Rik, Sox8, Sult4a1, Slitrk3, Gm11110, AA986860, Paqr6, Mixl1, Elane, 4933431G14Rik, Acaca,
Erbb3, Tusc3, Crhr2, Ubd, Sox7, Plekhs1, Zfp541, Tesc, Snord32a, Mei4, Grhl2, Zfp599, 4931414P19Rik, Rem2, Calhm2, Slc29a1, Igfbp4, Fgfr4, C2cd4a, Thbs2, Glt1d1, E230016K23Rik, Slc15a2, Zfp940, 4930438E09Rik,
Kcnk12, Tlx2, Gabrr2, Tbx6, Mlf1, Ncam2, Grik2, Hcls1, Snord110, Slc30a10, 4930426D05Rik, Tmem8b, Prkg1, Aire, Gm4814, Micu2, Pkib, C130021I20Rik, Lrp2bp, Card6, Lmo2, Acbd7, Acta2, Slc25a13, Kcnn1,
Mmp19, Slc25a45, Stxbp2, Fgf5, Sertm1, Cntd1, Mtfr1, Rasgrp2, Cmya5, Smim43, Nsun7, Emp2, Crip3, Rab11fip1, Emilin3, Kcnj4, Mir351, Lmna, Gda, Aifm3, Kcnh5, Wnt3
